Organism: Homo sapiens
Source: Harmonizome dataset GeneSigDB Published Gene Signatures
Set type: PubMedID
Association: gene-PubMedID associations by PubMedID of publication reporting gene signature
Measurement: association by data aggregation

Genes (8):
CIRSR, COP1, CPNE6, H1-2, IFITM1, KANK4, POLR3G, TMTC1

Gene set: 17209051-Table3
Study: PMID:17209051
Link: http://genesigdb.org/genesigdb/signaturedetail.jsp?signatureId=17209051-Table3
